HP_COLPOCEPHALY
Homo sapiens, MSigDB 2026.2.Hs, Human Phenotype Ontology

Colpocephaly. Colpocephaly is an anatomic finding in the brain manifested by occipital horns that are disproportionately enlarged in comparison with other parts of the lateral ventricles. [PMID:4058748]

Exact source: HP:0030048

Members (41):
- HNRNPH1 (heterogeneous nuclear ribonucleoprotein H1)
- PLXNA1 (plexin A1)
- FANCI (FA complementation group I)
- GPSM2 (G protein signaling modulator 2)
- STAG2 (STAG2 cohesin complex component)
- ACBD6 (acyl-CoA binding domain containing 6)
- COL4A2 (collagen type IV alpha 2 chain)
- TMEM63B (transmembrane protein 63B)
- NDUFB11 (NADH:ubiquinone oxidoreductase subunit B11)
- CSPP1 (centrosome and spindle pole associated protein 1)
- PEX10 (peroxisomal biogenesis factor 10)
- TUBA8 (tubulin alpha 8)
- ESAM (endothelial cell adhesion molecule)
- ZNF148 (zinc finger protein 148)
- WSB2 (WD repeat and SOCS box containing 2)
- NRCAM (neuronal cell adhesion molecule)
- RNU4-2 (RNA, U4 small nuclear 2)
- KIAA0586 (KIAA0586)
- SEC31A (SEC31 homolog A, COPII component)
- SRPK3 (SRSF protein kinase 3)
- PEX2 (peroxisomal biogenesis factor 2)
- ANKRD11 (ankyrin repeat domain 11)
- DHCR7 (7-dehydrocholesterol reductase)
- ARSI (arylsulfatase family member I)
- HCCS (holocytochrome c synthase)
- KAT6B (lysine acetyltransferase 6B)
- DNM1 (dynamin 1)
- DHX37 (DEAH-box helicase 37)
- KDM1A (lysine demethylase 1A)
- PPP1R12A (protein phosphatase 1 regulatory subunit 12A)
- MPDZ (multiple PDZ domain crumbs cell polarity complex component)
- NCAPG2 (non-SMC condensin II complex subunit G2)
- NDE1 (nudE neurodevelopment protein 1)
- ERMARD (ER membrane associated RNA degradation)
- RPS6KC1 (ribosomal protein S6 kinase C1)
- RNU4ATAC (RNA, U4atac small nuclear)
- COX7B (cytochrome c oxidase subunit 7B)
- NADK2 (NAD kinase 2, mitochondrial)
- KIF26A (kinesin family member 26A)
- ZNF462 (zinc finger protein 462)
- FRA10AC1 (FRA10A associated CGG repeat 1)
